Abnormal Scala Media Morphology MP:0003169
Mus musculus, Enrichr library MGI Mammalian Phenotype Level 4 2024

Set type: genes associated with a phenotype
Resource: http://www.informatics.jax.org/

Genes (13):
Lrrn1, Slc25a13, Kcnj10, Slc12a2, Cachd1, Zeb1, Kcne1, Fgf3, Mitf, Slc26a4, Tmc1, Pax2, Mctp1
